Disease: mitochondrial complex IV deficiency nuclear type 13
Species: Homo sapiens
Database: Alliance of Genome Resources disease annotations
Description: A COX deficiency, infantile mitochondrial myopathy that has material basis in homozygous or compound heterozygous mutation in the COA6 gene on chromosome 1q42.
Identifier: DOID:0080360
Synonyms: CEMCOX4; COA6-RELATED CONDITION; fatal infantile cardioencephalomyopathy due to cytochrome c oxidase (COX) deficiency-4; fatal infantile cardioencephalomyopathy due to cytochrome c oxidase deficiency 4; MC4DN13
Parent terms: is a COX deficiency, infantile mitochondrial myopathy; is a autosomal recessive disease
Evidence codes: IAGP association of genotype and phenotype

Associated genes (1):
- COA6 (cytochrome c oxidase assembly factor 6): implicated, IAGP
